Organism: Homo sapiens
Source: GenCC gene-disease validity submissions

Genes (1):
- SHROOM4 (shroom family member 4): limited (x-linked, Labcorp Genetics (formerly Invitae)) PMID:16249884 PMID:20613765; supportive (x-linked, Orphanet) PMID:16249884

Disease: intellectual developmental disorder, X-linked, syndromic, Stocco dos Santos type
Identifier: MONDO:0010325
